transcription initiation-coupled chromatin remodeling
Mus musculus, Gene Ontology annotations

An epigenetic mechanism of regulation of gene expression that involves chromatin remodeling to capacitate gene expression by either modifying the chromatin fiber, the nucleosomal histones, or the DNA.

Identifier: GO:0045815
Synonyms: chromatin-mediated maintenance of transcription; epigenetic maintenance of chromatin in transcription-competent conformation; maintenance of chromatin in transcription-competent conformation; transciptional initiation-coupled chromatin remodeling; transcription initiation coupled chromatin remodeling; transcription initiation coupled chromatin remodelling
Parent terms: is a positive regulation of gene expression, epigenetic; part of transcription initiation at RNA polymerase II promoter
Child terms with annotated genes: positive regulation of gene expression via chromosomal CpG island demethylation (10)
Aspect: biological process
Evidence codes: IBA biological aspect of ancestor; IDA direct assay; IEA electronic annotation; IMP mutant phenotype; ISO sequence orthology; ISS sequence or structural similarity; NAS non-traceable author statement

Genes annotated directly (24):
- Atad2b (ATPase family, AAA domain containing 2B): involved in, IBA
- Phf2 (PHD finger protein 2): involved in, IMP PMID:22921934; IEA; ISO
- Ash2l (ASH2 like histone lysine methyltransferase complex subunit): involved in, NAS (occurs in embryonic stem cell) PMID:22723415; ISS; ISO
- Men1 (multiple endocrine neoplasia 1): involved in, IMP PMID:14992727; IBA; IEA; ISO
- Pabpc1l (poly(A) binding protein, cytoplasmic 1-like): acts upstream of or within, IMP (occurs in oocyte) PMID:26134869
- Smarca4 (SWI/SNF related, matrix associated, actin dependent regulator of chromatin, subfamily a, member 4): involved in, IDA (part of positive regulation of cold-induced thermogenesis) PMID:34910916
- Wdr5 (WD repeat domain 5): involved in, ISS; IBA; IEA; ISO
- Usp21 (ubiquitin specific peptidase 21): involved in, IDA PMID:18172164
- Setd1a (SET domain containing 1A): involved in, NAS (occurs in embryonic stem cell) PMID:22723415
- Nr3c1 (nuclear receptor subfamily 3, group C, member 1): involved in, ISO
- Trp53 (transformation related protein 53): involved in, IEA
- Kdm1b (lysine (K)-specific demethylase 1B): involved in, ISO
- Myocd (myocardin): involved in, IDA PMID:15601857
- Znhit1 (zinc finger, HIT domain containing 1): involved in, IMP PMID:30842416; IMP PMID:35167494
- Kat7 (K(lysine) acetyltransferase 7): involved in, IMP PMID:21149574; IEA
- Atad2 (ATPase family, AAA domain containing 2): involved in, IBA
- Spi1 (Spi-1 proto-oncogene): involved in, IDA (happens during pro-T cell differentiation) PMID:30171019; ISS; IEA; ISO
- Lcor (ligand dependent nuclear receptor corepressor): involved in, IDA PMID:29628311
- Rbm14 (RNA binding motif protein 14): involved in, ISS; IEA
- Kdm2a (lysine (K)-specific demethylase 2A): involved in, IMP PMID:32584788
- Fam47e (family with sequence similarity 47, member E): involved in, IBA; IEA
- 4930402K13Rik (RIKEN cDNA 4930402K13 gene): involved in, IBA
- Mir744 (microRNA 744): acts upstream of or within, IDA PMID:22053081
- Glyr1 (glyoxylate reductase 1 homolog (Arabidopsis)): acts upstream of or within, ISO | involved in, ISO

Genes annotated directly: involved in, IEA; ISO (13):
Arid5b, Atf2, Ctcfl, Kat8, Kdm5a, Macroh2a1, Padi2, Prmt3, Rbbp5, Sirt7, Smarcb1, Smarcd1, Wbp2

Genes annotated directly: involved in, ISS; IEA; ISO (9):
Brd7, Dpy30, Ep300, Hemk2, Kmt2a, Sgf29, Sphk2, Trmt112, Vps72

Further genes annotated to more specific terms (10):
Apobec2 Ogg1 Tet3 Apex1 Zmpste24 Tet2 Aicda Apobec1 Egr1 Tet1
